# Visceral Pain

Organism: Homo sapiens
Source: DisGeNET, all sources
Class: Sign or Symptom

Score 0.1 to 0.3 (4):
- ADRA2A (adrenoceptor alpha 2A)
- TRPC4 (transient receptor potential cation channel subfamily C member 4)
- TRPA1 (transient receptor potential cation channel subfamily A member 1)
- TRPV1 (transient receptor potential cation channel subfamily V member 1)

Score below 0.1, mostly text-mined (54):
CRH, TRPV4, NR3C1, HTR4, OPRK1, P2RX3, CCL8, TAC1, TNF, ADCY1, CALCA, CCR5, CSF2, CSF3, CX3CR1, CYP19A1, EPHB2, ESR1, F2RL1, GABPA, GCH1, GRIA1, GRM5, HDAC2, IL1B,
IL10, LAMC2, MME, CEACAM6, NFE2L2, NPY, P2RY1, P2RY2, PENK, PITX2, POMC, MAPK1, PYY, S100A12, TACR1, TRAF6, NR1I2, RGN, PPP1R14B, SLC52A1, SLC5A7, PROK2, SLC17A9, CPEB1, OR2AG1,
SMIM20, MIR146A, MIR211, MIR34A

UMLS: C0234245
